Visual Impairment
Homo sapiens, DisGeNET, all sources

UMLS: C3665347
Class: Finding

Score 0.3 or more (7):
- ATXN7 (ataxin 7)
- TTPA (alpha tocopherol transfer protein)
- TSEN34 (tRNA splicing endonuclease subunit 34)
- TSEN2 (tRNA splicing endonuclease subunit 2)
- TSEN54 (tRNA splicing endonuclease subunit 54)
- HK1 (hexokinase 1)
- CLN6 (CLN6 transmembrane ER protein)

Score 0.1 to 0.3 (415):
ABCA1, ABCA4, ABCD1, AIRE, BIRC3, FAS, ABCC6, PHOX2A, ASPA, RERE, KIF1A, BDNF, BRCA1, BRCA2, BTD, CFAP410, CA2, CACNA1F, CAMK2B, LYST, CLCN7, CNGA3, COL2A1, COL4A1, COL7A1,
COL17A1, COX7B, CRX, VCAN, CTLA4, CTSD, CYP1B1, DCC, DDX3X, TIMM8A, DUSP6, ELN, ERCC1, ERCC2, ERCC4, ERCC5, ERCC6, FANCA, FANCC, FANCD2, FANCE, FANCB, FANCF, FANCG, FBN1,
EFEMP1, FKTN, FDXR, FGF8, FGFR1, FGFR3, FGFR2, FH, FOXC1, FOXE3, GABRD, GATA2, OPN1MW, GJA1, GNA11, GNAQ, GNAT2, GRN, GSN, GTF2I, GUCA1A, GUCA1B, GUCY2D, HSD17B10, HADHA,
HARS1, HBB, HCCS, HLA-A, HLA-B, HLA-DPA1, HLA-DPB1, HLA-DQB1, HSD17B4, HSPG2, IGBP1, IGH, IMPDH1, ITPR1, ANOS1, KIF11, LAMP2, LCAT, LIMK1, LMNB1, LRP5, LRPAP1, LSS, LTBP2, MAB21L1,
MC1R, MITF, MT-ATP6, MT-CO3, MT-CYB, MT-ND1, MT-ND2, MT-ND4, MT-ND4L, MT-ND5, MT-ND6, MTTP, MT-TE, MT-TK, MT-TL1, MT-TS2, MYO7A, MYOC, NDUFB8, NDUFS2, NF2, NHS, NOTCH3, NRL, NTRK2,
GPR143, OCA2, OCRL, OPA1, OTX2, PRDX1, PAX2, PAX6, PCYT1A, PDE6C, ENPP1, PEPD, PEX1, PEX6, PEX10, PEX12, PEX13, PEX14, PLOD1, POLA1, POLG, PPP2CA, PRNP, PRPS1, PRTN3,
PEX19, PEX2, PEX5, RAD51, RAD51C, OPN1LW, PRPH2, REV3L, RFC2, RMRP, RPGR, RPE65, SAG, SDHA, SDHD, SKI, SMARCA4, SMARCB1, SOX2, SOX3, SOX10, SRY, SURF1, SYT1, TACR3,
TAT, TCOF1, TEK, TGFBI, TK2, TP53, TTR, TYR, USH2A, CLRN1, VHL, BEST1, CLIP2, WT1, XRCC2, ALMS1, EPM2A, AAAS, NAA10, ARID1A, TRRAP, BAP1, PLA2G6, PEX3, CNTNAP1,
KCNAB2, IKBKG, AP3B1, PDXK, CASK, TNFSF11, GPAA1, ADAM9, RGS9, PEX11B, SUCLA2, HESX1, FGF17, PROM1, SYNJ1, ST3GAL5, BCL10, AP3D1, BAZ1B, UNC119, USP8, AIFM1, LARGE1, RAB11B, AIMP1,
ZNHIT3, RAB28, HS6ST1, PEX16, POLR1C, GTF2IRD1, GDF3, IFT140, KIAA0586, PLEKHM1, ARNT2, SCO2, USH1C, TSFM, COQ7, TCIRG1, LAMC3, IKZF1, TFG, SEMA3A, TUBB3, TUBB4A, YAP1, MAD2L2, CIB2,
SLC19A2, POMT1, PLK4, MALT1, CLP1, PRDM5, TREX1, EXOSC8, ARSG, ATF6, RIMS1, SNRNP200, TTLL5, PLXND1, RPGRIP1L, SMCHD1, ADNP, CRB1, SF3B1, ZFYVE26, LEMD3, AMACR, AIPL1, FLRT3, FSCN2,
WHRN, NDUFAF3, MMACHC, NSMF, SETBP1, PTPN22, CNNM4, TBL2, FOXP1, TUBGCP4, COQ2, OSTM1, FLVCR1, UBE2T, ANKRD11, SNX10, GMPPB, GMPPA, POMT2, SOST, POLR1D, MECR, SAR1B, SLC45A2, GLRX5,
TMEM216, PCDH12, PIGT, NDUFB11, GTPBP2, CNGB3, IL17RD, TRIM44, AHI1, BCOR, NCAPG2, MKS1, FANCL, RFWD3, FANCI, POMGNT1, SLC39A4, CHD7, OSGEP, PEX26, WDR11, MBD5, SPATA7, SMG9, ANKH,
WDR45B, INPP5E, MFF, CABP4, RPGRIP1, CYSLTR2, SALL4, MCOLN1, TBC1D24, ARID1B, CC2D2A, FANCM, PROK2, TRAPPC11, PIEZO2, ELMO2, PRDM16, CDH23, NOD2, XYLT2, SEMA4A, NMNAT1, PCDH15, FKRP, SLC52A2,
CARS2, SRD5A3, PALB2, CSPP1, PDZD7, CEP290, OPA3, SPG11, COL18A1, ADAMTS10, SPRY4, PITPNM3, SLC4A11, BRIP1, ADGRV1, CEP78, ANTXR1, PHF6, HPS3, SLX4, ZNF469, KISS1R, RAX2, USP45, ALG2,
TUBGCP6, TMEM67, MTRFR, RFT1, CDHR1, CACNA2D4, CEP41, TP53RK, SLC52A3, C1QTNF5, NUS1, TWIST2, SFXN4, ISCA2, EARS2, USH1G, MICOS13, DRAM2, PROKR2, B3GLCT, B3GALNT2, CKAP2L, CEP120, CFAP418, VPS13B,
LCA5, ARX, IBA57, MFSD8, POC1B, CCDC141, SUMF1, NHLRC1, RGS9BP, BLOC1S3, PCARE, FEZF1, GDF6, SDHAF1, RNU4ATAC
